P00040 Metabotropic glutamate receptor group II pathway
Rattus norvegicus, miEAA, miRWalk Pathways mature

microRNAs (11):
- rno-miR-29c-3p
- rno-miR-29a-3p
- rno-miR-29b-3p
- rno-miR-290
- rno-miR-497-5p
- rno-miR-128-3p
- rno-miR-298-5p
- rno-miR-146a-5p
- rno-miR-30a-5p
- rno-miR-328a-3p
- rno-miR-24-3p
